Organism: Homo sapiens
Source: GTRD 20.06 (part 1 of 3)
Method: at least one ChIP-seq meta-cluster of the factor in the promoter, -1000 to +100 bp from the transcription start site

Bound genes (8549):
ENSG00000220804, KDELR2, ACVR1C, LETM2, UROD, LGI4, AL132712.1, XXYLT1, CPEB2, ZNF20, METTL18, RAD50, CLK2, PEX12, PSMA6, HYAL2, SNRNP25, C2CD2L, ITM2B, TMEM18-DT, CLASRP, TAF1B, CRYBB2, ATXN2, LINC01270,
FAM86C1P, MALSU1, POLQ, SGMS1, CFAP58-DT, FANCA, RRS1, ZSWIM9, GINS2, SRC, AZIN1, ATP2A2, IL13RA1, BCL2L11, ZBTB4, BCR, PDLIM2, PTTG1IP, DCLRE1C, AXIN2, ZNF653, RPL35A, BLOC1S2, MRPL1, SEPTIN9,
CGNL1, LOC101929270, RNF168, CYP46A1, BCAS4, HIST1H3B, ZSCAN26, AC008443.4, MT-TF, KBTBD4, ENSG00000280440, TRMT1L, DRD4, LRRC37A3, LARP7, STARD3, AC078962.3, QDPR, LINC02175, RNU6-8, NEK11, ABHD13, CLEC16A, SCAND3, RAP2A,
ALDH16A1, ZNF25-DT, FN3KRP, NBPF19, ENSG00000279140, THYN1, DPM3, SLC45A4, SECISBP2, TRIM33, SDC1, RNF13, TTC36-AS1, TMEM39B, AC005224.1, HSPA2-AS1, SRCAP, IFNAR1, ENSG00000275646, UBAC1, PLCH1, ENSG00000119812, MGA, NUP58, THAP12,
FLRT3, CCDC159, TRCR1, EXOC1, CTH, GADD45GIP1, CENPV, ENSG00000283321, SLCO4A1, TEX48, HPS3, HEY2-AS1, ENSG00000226767, HCG20, PES1, MTARC2, DBR1, HS2ST1, AC099508.1, ENSG00000245526, NGLY1, CRPPA, ZNF317, MYADM, TTC31,
ENSG00000254027, ANKRD34B, ZNF441, AP1B1, NSUN2, ABL1, ENSG00000279879, CCDC43, AKAP2, PLEKHB1, PDGFB, PSMD6, CENPX, GTF2H4, ARFGAP3, ENSG00000230185, ATXN7L3, DCAF7, CFAP276, FAM27C, AC117394.2, ENSG00000228709, AC092068.3, ENSG00000260526, EPG5,
TSC22D2, BRSK2, GTF3C3, SULF2, ALG8, TJP1, VPS13B-DT, ZC3H15, MDC1, ZNF256, AL691403.2, FARSA, BLM, STOM, MXI1, RPL39, BRD3OS, CYREN, CTSA, ENSG00000224086, MUS81, SERPINA1, CWC27, ENSG00000178636, C11orf68,
DENND4B, STAT3, HMGA1, UBFD1, VCF2, CIAO2B, IPMK, SNORA13, LEMD3, MIDN, ARID4A, DRC9, SLC2A9-AS1, OSBPL9, ENSG00000253196, AL731577.2, TCHP, CHURC1-FNTB, PPP1R37, ABT1, ENSG00000276784, AC092120.1, PDXDC2P, TMEM198, BECN1,
RPL17-C18orf32, ENSG00000245750, TMEM200A, TMEM87B, PSMB1, ENSG00000253917, DOT1L, FAM20C, ENSG00000139323, TBPL1, AFF1, TMEM126A, AL360270.3, PIGBOS1, CDC42EP4, MAPDA, GAB1, TRAPPC3, ZMYM5, SLC60A1, AL356652.1, STK16, MAF, ENSG00000235021, ENSG00000264630,
TNFAIP3, ZSCAN12, SEC13, MKNK1, ABCA17P, TMEM242, NHERF1, WWC2, RNF130, MPDU1, PREPL, CNTLN, ADAT1, HNRNPLL, ZFP69B, PDAP1, QSER1, RO60, CYP7A1, DGKE, ARHGAP6, TBCB, MTG2, NEK7, ENSG00000273155,
NAB1, RAB24, UBB, EEA1, PPP2R2B, PLD3, PC, GOT2, AL353771.1, NFYC, FAM8A1, ENSG00000176700, CCDC150, TSTD3, TSEN2, CLDND1, TOP6BL, TMEM185B, LOC388282, SRD5A1, AL353708.1, LOC100288637, NDUFS2, RB1, MAPK1IP1L,
SPG21, VAMP7, E4F1, AC004908.2, P4HA1, MFSD8, UPF3A, ENSG00000236200, DDX6, MED4, ZNF555, PYURF, GPS1, TSSC4, NLRC5, GTF3C4, S100A2, HDGF, ZNF213-AS1, SSBP4, ENSG00000236514, TBC1D5, LNPK, AC008608.2, AL807740.1,
RNF4, CIAO1, CHD8, MRPL17, SLC25A42, TMEM179B, ANGPTL8, FBXO8, PPM1L, AC099343.2, ENSG00000250222, AL513211.1, TMPOP2, WDCP, ENSG00000226580, HSPA6, CLK4, RNF34, ZBTB10, MTUS1, CSNK1G2, RBM34, C2orf76, ENSG00000228065, PPP1R21,
DST, TMEM167B-DT, CES2, RNF215, SMDT1, FANCL, ENSG00000276386, RBM33-DT, TTC28, PGRMC2, GRAMD1C, PSMC3, CRYM, DMGDH, CFD, ENSG00000182057, MPP2, LRRC8A, PARP12, ENSG00000228201, ETNPPL, KHDC4, PRPF6, RNF213-AS1, ENSG00000227492,
RNU2-63P, ENSG00000248092, ENSG00000225511, ENSG00000214106, ENSG00000175170, BCO2, RNF220, ENSG00000229068, SF3B6, ENSG00000246263, SMPD4, MCL1, CCNG1, LINC03064, SNTG1, ENSG00000233937, ENSG00000272459, ADRA2C, AC128709.1, DDX41, SBNO2, WDR91, MTUS1-DT, CLDN6, UNC5B,
RCL1, CDC25B, ACOX3, SDHB, CDC42EP1, HDAC11, PCSK1, LOC124906195, MGAT4A, FAM185A, RNU6-728P, DYNC2LI1, PPP2CB, VAMP4, ENSG00000279491, ABI1, CHIT1, AL360012.1, KIAA1958, SRSF11, ZSWIM4, ITPRIP, FBXW9, FYN, RPL37A,
ATP11A, ZNF589, CCND1, ZNF473, GRPEL2, ENSG00000196826, PLEKHH1, UBIAD1, TMEM223, LCN15, RPPH1, SH3PXD2A, EFNA1, RABAC1, SNHG7, PPM1B, ENSG00000267629, OSMR, ZNF616, ZKSCAN5, SNHG20, ENSG00000234233, CHERP, ERF, LINC02280,
AC080013.5, SGK1, SLC25A40, AC009403.2, CPSF3, TBC1D9B, P3H3, AAR2, MIR1915, XRCC3, H3P41, ENSG00000269307, DNAH11, ITGA7, NFATC3, RHOA, SF1, ELP5, RDH11, SFXN5, TAF11, HMGB1, CEP170, ENSG00000262879, ENSG00000283528,
FAF1, ARIH1, SNRPA, FUBP1, LINC00680, GRB7, DDX27, CACUL1, NDUFS1, ZFYVE21, DNAJB6, NDUFC2, SLX4, MIR3189, KLHDC10, BCRP8, TMEM144, CCDC25, HARS2, BRPF3, ENSG00000181222, SDK1, SOX2-OT, POLR2F, GFM2,
AADACP1, AP2B1, RBM45, HS6ST1, TBL3, RPGRIP1, UICLM, PAK1IP1, ENSG00000224277, PDCD10, NMRK1, ANKRD36, ENSG00000242154, FBXW8, RSPH3, YIPF1, F7, SLC22A7, PDE2A-AS1, APOC2, ENSG00000262772, CC2D1B, SVIL, SSR1, SEC61A1,
RNF19B, HMGN2, QKI, FYRD1, AL160291.1, LRBA, ENSG00000244879, INO80C, SVOP, ENSG00000279663, USP33, RRAGC-DT, ZNF766, TUBGCP6, CADM1, AL353801.3, U2SURP-AS1, THEM4, SNORC, RGS20, GNPDA2, AL627171.1, FOXN3, ENSG00000226747, PARL,
ALPL, TRIM41, STK17A, AFF4-DT, AL356309.1, PRRC2C, TTF2, POC1B-GALNT4, KRABD2, REL-DT, BICD2, ZNF202, NSG2, ENSG00000281162, SACK1D, FAM76B, ERGIC1, ZMAT2, FAM13A, ZFAND5, MYBL2, KIF1B, HFE, PDE9A, INO80D,
LINC00667, RSBN1L, TRAPPC5, ENSG00000236307, DDX47, RASSF4, ENSG00000228274, B9D1, MRPS18C, STX8, AXIN1, PPIL4, DEF6, ATP6V0E2-AS1, FBXW2, MIR4437, STXBP5, LYZ, SCAF11, TRABD2B, ST6GALNAC4, RPL13A, POLR3E, PPP4C, GPAT4,
GDF9, ENSG00000229273, EME2, AC016405.2, ZC3H7A, SLAIN2, DNAJC22, ENSG00000268107, P3H2, IKBKB-DT, SALL2, SMUG1, ENSG00000188002, TBC1D19, DOCK6, PCID2, CCND3, RAB18, PYROXD1, GSTCD, GNMT, CTSH, PASK, ENSG00000283010, APBB2,
NPLOC4, ENSG00000228624, LARP1, ARHGEF2, DKK1, TRAPPC6B, BCL2L2, GXYLT1, RNA5SP146, EXOC2, LMO4, ADNP-AS1, ACY3, NT5DC3, SLC33A1, GGACT, FLYWCH1, TNFRSF1A, AC016773.1, WDR74, SNORA3A, ALG5, SPIRE2, ENSG00000281126, MAPKAPK3,
MEMO1, FAM131B-AS2, ERMARD, RPL23AP21, LINC01990, RPS27L, MICU2, CHP1, TRAIP, HAUS7, AC009126.1, AC024575.1, TLX2, ENSG00000256073, CAMTA1, R3HCC1, ENSG00000259687, STRADB, IMPA1, H2AC10P, CXCL12, TOMM5, G6PC3, GPX1, CDK6-AS1,
RAD51D, EIF4A2, MYO18A, CTNNA1, INPP5D, STRN, UNC13A, ARMC6, NOSIP, MBOAT1, AP002478.2, CENPC, SAMD15, CAPS2, DNA2, MIR4515, CEP83-DT, PPIB, RTRAF, GTF2I, RREB1, TSKU-AS1, GRM8, ZNF395, CFAP43,
RPL28, ENSG00000273270, KDM5A, ATP6V0A2, STON2, FST, RPL19, TUBA4A, AC090844.2, NOMO3, M6PR, AP001453.1, ARSK, MATN1-AS1, ZNF7, MTND5P11, ZFAND2B, LYST, CABIN1, ERGIC3, LGALS1, POLR1G, EPRS1, ZNF37A, MIDEAS-AS1,
HEXA, RNF43, EIF3J, STARD10, ELF1, SNRNP200, SLC39A6, HTR1A, TROAP, RNU4-1, SNX22, BTG1, UTP25, RNVU1-19, SCRT1, WDR41, YIPF3, SEMA3F, ZNF746, ENSG00000204860, MIR5787, F2RL1, PSMA2, ACADM, GSS,
BORCS8, KALRN, AC010997.3, CDKN2C, SAP18, ZNF444, C19orf25, AC025165.4, LRRC51, SLC35D4, KDELR1, CTNNA2, ATP7B, ABCF1, RNU2-17P, SDHAF1, LOC105372705, FAM220A, IGFLR1, EIF4E, SDE2, FCGRT, CCDC85A, PKP4, SNHG12,
ENSG00000245059, MOV10, HILPDA-AS1, MATCAP2, AMMECR1L, KRT7, PJA1, GSPT1, CDKL1, NDUFAF5, PI4KB, SLC25A10, UTRN, MYRF, AL359710.1, ENSG00000283635, PFN2, ILK, DDX11L10, SNORD58A, SH3BP2, OGFR-AS1, AC103952.1, USP2, AC084781.2,
TRAK2, RSRC1, AL161729.1, USP21, UGCG, HMOX2, PRRG4, ENSG00000261067, FLCN, AC007601.2, ENSG00000180071, SLC36A4, SGF29, TEX14, AC069213.1, PSMD3, NT5C2, FBXO25, ENSG00000235910, NDUFB10, ENSG00000158169, NRBP1, CHMP2B, SNRPF-DT, ADCK5,
BAMBI, H3C12, CDR2-DT, DHFR2, MTLN, PTAR1, NAB2, AGA, AAGAB, SALL1, DLG5, SPTY2D1, ZNF292, FTCDNL1, BRCC3, ACO1, CCT8, PIAS4, RFC1, POP1, HDAC5, EFR3B, SSUH2, H4C8, ZFX-AS1,
ZNF300, REPS1, SNRPC, MSRB1, KHNYN, RTEL1, KIFC3, ENSG00000257878, L3MBTL2, TMEM63A, HSD17B11, ZNF563, MAK16, INTS14, LIG1, RPL14, STAT4-AS1, NIT1, NDC1, PTGER4, FOXA1, GINS1, AC005229.4, ENSG00000237601, UBA2,
SNRPA1, LOC124900275, SUN3, MED30, ZSCAN21, BZW1-AS1, KHSRP, GON7, PELI1, RUMY2, ZNRF3, RPL23, RIMOC1, GUSBP5, BRD4, MNMIP1, MORF4L1, CCDC102B, VPS45, SEMA3B, PCBP4, NSMAF, HADHA, TRIB2, SP100,
ENSG00000230530, SIVA1, AC243829.1, EIF1, SDHAF2, STAG2, ENSG00000236542, HTRA2, ZNG1E, PLEKHG6, AC090229.1, FRA10AC1, AC020765.2, AMPD2, OSBPL8, SPACA9, DLGAP5, AC025048.1, PLK1, TNFRSF10B-AS1, SRP9, AC008914.1, ENSG00000260729, MYO1E, ABHD14A,
TRIP11, DNPEP, TAF4, SLX4IP, PTEN, SEMA4B, ARFRP1, AC022509.4, ZSCAN25, ETFDH, RNVU1-3, ZNF12, IQANK1, VTRNA1-3, SLC22A4, DNAAF9, PLCG1-AS1, EPC1-AS1, ENSG00000231881, ONECUT1, DCAF12, POLR2J3-UPK3BL2, ENSG00000234688, CTXN2, BCL7C,
RALGAPA1, ADPRM, SH2B3, TRIM69, ENSG00000236591, RAI1, RNY4P10, TIPE1, DUSP16, SEPTIN7, PPP4R3B-DT, MAP2K2, GMPS, CNTNAP5-DT, ZNF557, ENSG00000260281, BAZ2A, SNORD55, RTBDN-AS1, TACC2, EAPP, NR2F2-AS1, CCDC63, ASPH, ENSG00000272921,
RAB3C, PLEKHA8, ATP2B4, RN7SL784P, TSPEAR-AS1, MAP4K5, TNFRSF10D, SLC22A11, DBP, PYROXD2, WDR24, WDFY1, GATA2, PGAP1, PKD2, MAB21L3, GTF2B, DOK4, TRIM46, LINC01600, GALNT13, TNNT1, TLCD4-RWDD3, BACE1, ANKRD34C-AS1,
GCFC2, FRMD6-AS1, NCKIPSD, CYP20A1, PDIA3, UIMC1, F2, CDK5, MBOAT7, PFKFB4, DLX6, POMT2, AC126763.1, AVPI1, MYH9, ADGRG3, RPL8, CAMK2N1, ENSG00000226239, EBNA1BP2, ZNF44, TTLL6, CCDC6, SHLD1, MAP3K7,
CIB4, ENSG00000279886, KLC1, CTNND1, AL133396.2, PLCD3, HBP1, SNORA16A, MTCL2, TWSG1, VOPP1, SNHG25, CMTR1, HM13-IT1, GLB1L, E2F5, DDX17, HMGB2, PGP, RHOV, MTSS1, CDK5RAP1, ENSG00000274798, SLC18B1, MYNN,
RPL4P6, OSBPL7, BMP1, ZNF398, MRPS23, ARMCX3, TMEM107, YWHAE, SNHG19, AAAS, LOC107984851, POU2AF3, PLXNC1, UBE2G2, RRS1-DT, ACSL5, METTL15, RABGAP1, BHLHA15, MTFP1, GATC, MRPL2, TPD52L1, DLG3, ENSG00000173366,
ANKRD13C-DT, ENSG00000257767, C1RL, TOR2A, ZNF684, ZFHX3, MED24, UBE2L6, DENND2B, NID1, INSR, LINC01322, LINC00869, MPI, AL121761.1, ENSG00000230695, PCAT7, MTHFD1, AJUBA, PRMT5-DT, POT1, ZC3H3, SYNE1, TDRP, PPP5D1P,
PPP1R2, ZBTB17, GNE, AGPAT3, ENSG00000248821, IGDCC3, VPS13A-AS1, ENSG00000280040, RPL5, SOWAHD, EVPL, LRRCC1, AGPAT5, AL109945.1, RHOC, TTLL5, ZNF740, AC008572.1, ENSG00000272994, AC009133.4, FAM131A, EP300-AS1, MOGAT3, ELP3, ZNF782,
MRPL40, CBLN2, KNL1, PDPR2P, ZNF318, LOC124904634, PTK6, WDR25, RPS17, TPT1, CHCHD1, SERPINB6, ENSG00000272277, ENSG00000226242, OTUB2, PTRH2, HMGN3, FTH1, SCARNA16, KRTCAP2, BRWD3, NUDCD3, ENSG00000249819, QNG1, ENSG00000278966,
SPECC1-DT, DNAJC9-AS1, ENSG00000217801, RGN, COA3, RAP1GAP, FAM114A2, ENSG00000272933, NELFCD, WASHC2C, CHILL1, TGFA, MRPL4, DZANK1, ABCC6P2, ENSG00000225442, SERINC5, FUCA1, DTD1, DDHD1-DT, WDPCP, SDCBP2-AS1, ENSG00000281010, HS1BP3-IT1, MCAM,
MLH3, AC010319.5, ENSG00000228432, EGR3, RBM4, LINC00957, DCAF16, CNTRL, SMIM29, UBE2F-SCLY, HADHB, PCNP, NOB1, HCP5, UBXN2A, MARCHF7, KDM5B, LINC01635, RPS4X, SORT1, HECW2, ALKBH1, SYBU, WASF1, TAF8,
MYCN, RCAN1, PIAS1, PDE4C, PCYT2, AL022157.1, DEPDC5, HMGXB3, NPPA-AS1, PANK1-AS1, BNIP1, ENSG00000258691, SPTLC1, MZT2B, RABIF, TAF3, KAZALD1, BANP, PIP4K2B, TXNIP, WTIP, MRPS35, MUL1, MBD5, AC006511.4,
ENSG00000254779, POR, KGD4, MIS12, HCN3, IRF2-DT, MIF4GD, SHMT1, MASP1, USP30, RAB29, IGFL4, C4orf46, SURF6, ADAMTSL2, ABCB9, MVK, BCAT1, ENSG00000260213, ZNF688, TIPE2, C2CD4A, SETBP1-DT, RMDN2, SEMA4C,
DOCK5, LTN1, PDSS1, ORMDL3, PSMC2, URB1, AC233992.1, SERPINA6, LINC02259, LRRC8C, ARF3, ZZEF1, PHACTR4, PPP1R3B, ENSG00000258186, TRAPPC11, CWF19L2, ENSG00000270775, TADA3, CYB561D2, ZNF670, MCM10, NBN, RESF1, ZNHIT6,
TSSK3, LINC00886, CHUK, COPS4, BMS1P4-AGAP5, GTF3A, FHDC1, TRGV7, CDK17, ESS2, TSLIG3C, NUB1, ENSG00000267239, GDNF, ENSG00000234509, DNAJC11, AC004825.2, TMCO2, DNAAF1, ENSG00000274269, ENSG00000272721, RECQL5, TULP4, SLC25A26, LGR5,
YTHDF2, ZNF582-DT, SIK3, SMARCA5, HELQ, SEC22A, LINC02008, MIR7-3, ARHGEF12, NANS, CYP4V2, CATSPERG, PHF21A, RNU6-2, ATXN7, ZUP1, ENSG00000249216, MOCS3, AC064836.3, MTDH, CAMKK1, CCDC92B, CLYBL, STIL, ACHE,
PSD, C16orf46, LOC105376060, PXT1, NEK9, SNORD46, ATG2A, AC005013.1, ARHGAP21, MIR770, ENSG00000105793, ALG10B, LRRC8E, DNTTIP2, AL139120.1, RBM12B, LEMD2, NSUN3, MRPS6, UQCRFS1-DT, PRKG1-AS1, YWHAG, TACC1, AREL1, HOMER1,
TSPAN31, CYRIB, SMG5, AC134312.6, TMEM248, STARD4, PER1, DBI, TUBGCP5, WDR36, MET, MTA1, ULK1, MIF4GD-DT, RNU1-1, GRK2, AC084871.1, VPS39, TRMT44, NIBAN2, TSLIG2, DCAF15, ARHGAP45, CALR3, NDUFB7,
LONP2, LTBP4, DDX18, AL358472.4, RRP7BP, AMDHD2, DPH1, HPS6, ANKRD20A5P, ANKRD23, TARS1, UBAC2, LRRC36, ADGRB2, AP000781.1, MMAB, HGFAC, NVL, SUGP2, FITM2, MCU, AHCY, SCAMP3, LIMD1, CGN,
GSDME, VPS36, UCHL5, FAAH, EXT2, ITGA6, SMAD6, ADNP, MIR6737, MARK3, ENSG00000239969, ZNG1F, ENSG00000260537, ZFP90, CHFR, TRMO, ENSG00000228782, ENSG00000234685, PEX6, CLPTM1L, KCNC3, ZNF408, RPL29, IFT20, IARS1,
AC099524.1, ZNF138, ANKIB1, ARMC2, AC004233.2, KCTD10, SKIC3, RFFL, VPS26C, MTARC1, ADAMTSL4, NEK5, CCDC86P2, PLGRKT, AGPS-DT, H2BC17, TIPRL, ENSG00000257818, CCHCR1, NOC3L, ENSG00000258230, CKLF-CMTM1, AC233992.3, NOL3, GAR1,
ENSG00000203546, ENSG00000197912, HMGA2, SERPINE2, PFDN5, HEMK2, MZT1, COPE, C17orf67, RHBDF1, LINC01124, AC145207.7, NSA2, C15orf61, PIK3R2, MIR4519, DTX3L, PACS1, CHD9, GLOD5, SLC12A1, MTRR, MYO5C, EDEM2, AMBRA1,
NUDT3, RPL9P14, WASHC3, ENSG00000204055, AC079305.1, AC118658.1, AHCYL1, CDK3, AC090826.2, KTN1-AS1, AL356441.1, MITD1, H4C3, ACO2, SYNRG, OXNAD1, C1RL-AS1, RPL23AP5, ATOH8, ERVK3-1, THRAP3, CARD19, PLOD1, SNAI1, SAP30-DT,
SLC24A1, SNX10-AS1, PTGES3L-AARSD1, ENSG00000231703, DAB2, SLC7A7, EEF1B2, ATP5PD, ZNRF2, SPAG4, NHLRC2, TK2, CAPZB, TPD52, ARFGAP1, AC068418.1, ZNF638, ZNF561, ENSG00000272969, ENSG00000283151, SH3GLB2, ENSG00000272931, TESK2, GTF2A1, MYL12-AS1,
ENSG00000261130, PLS1, ELP1, MXD3, TCF19, TUBA1C, AP000769.2, PLEKHF2, USP3-AS1, TRIM23, AKIRIN1, RFC3, LNPEP, BRD1, ENSG00000232909, AL513314.1, RNF126, SLC44A1, FOXD1, PYCARD, DEPP1, SFI1, AL513165.1, MGAT5B, APMAP,
MRPS17, NGDN, ENSG00000245322, SMURF1, ZNF212, PCNX4-DT, TOP2B, METTL3, PHLDB1, THBS3, CSRNP2, RAP2B, ZFTRAF1, ENSG00000235151, GTF2H3, RAB4A-AS1, ENSG00000272762, ENSG00000260342, PPP2R2A, IQCH-AS1, FCF1, UBR3, PCBP1, COX10-DT, ZBTB44,
ITGB1-DT, MEGF8, RPS29, SRRT, MRNIP-DT, HAGH, GFI1B, TXNDC17, CHST13, IREB2, MIR6781, PKD1P6, FRRS1, CCDC9, AP002360.2, ZAR1L, AP001107.5, LOC124904890, MAP1LC3B, ADGRL1-AS1, TMEM186, SNX1, CHD1L, DMKN, MRFAP1L2,
CBR1, COG6, ENSG00000238279, MCM2, GRK4, PIP5K1B, PCBP1-AS1, GLS, C5, MARCHF6-DT, SLC67A2, PARN, C19orf12, LINC01149, PA2G4, PRKCA, RNU6-7, DIAPH1, HNRNPA0, MIR4638, TIPARP, SPMIP5, SSTR5, YPEL1, ENSG00000224579,
PALS1, TRPV3, MYC, CLCN6, NSUN6, NHP2, PRKCQ-AS1, CCDC112, AC068205.1, PPP1R13L, PBX3, PFDN4, DDX31, H4C11, LYPLAL1-DT, FBXL12, LOC730668, SCARNA2, DHX35, URB2, CTSD, JARID2, TNIP1, EEF1A1P23, SLCO2A1,
FAM216A, ZNF561-AS1, U8, THAP7, ENSG00000279063, SP4, ENSG00000280129, EDF1, ENSG00000279901, TCAM1P, RALGAPA1P1, CEP131, CHCHD10, ENSG00000276892, PIK3C2B, ABR, WWC2-AS2, TRMT1, ETS2, FAM228B, TTBK1, EIF3L, UGGT2, AC068724.1, JSRP1,
MATK, ID2-AS1, ENSG00000273998, NFYB, CNOT12, ZMAT3, MYO1C, C15orf40, PLEKHO2, MKRN2, ENSG00000228816, ENSG00000280890, PRORSD1P, PLAUR, TRUB2, PURB, ECHDC2, MINK1, TBP, COMMD1, SNORA57, EEF1AKMT2, ATG12, DLGAP4-AS1, AL049796.1,
LRRC1, CEP135, OTULIN-DT, AARS2, POLR3K, PPIC, ASGR2, H2BC7, ADSS1, IQCN, IER2, ENSG00000261202, NAT8, ATP6V1G2, ENSG00000273106, HAPLN1, C19orf44, SNPH, CKAP5, LINC02029, H4C16, ZNF384, MBD2, GPR3, ABI2,
ENSG00000273432, YLPM1, ARL5B, UHMK1, HECTD4, ITPR1, LMTK2, C5orf15, H3C13, AL691482.3, POU6F2, CPN2, SMAD1, ACTMAP, E2F1, AC004233.1, XPOTP1, MRPL15, LMLN, NME1, TKFC, CARMIL1, ENSG00000256164, SCGN, BX284668.6,
AL357078.1, AC010198.1, WDR38, SPAG5, DUSP22, ENSG00000258957, DYRK4, SNHG17, ENSG00000276141, FLNA, TSNAX, CSNK1D, RPIA, KLLN, INTS7, SLC44A3-AS1, ENSG00000246323, ENSG00000251357, ENSG00000260430, PRMT5, IDE, KRTAP5-AS1, ENSG00000260803, HEY2, AC008622.2,
SDHAF3, SACK1G, SNORD104, SLC41A3-AS1, TMEM120B, OTUD1, SNHG5, NABP1, TRUB1, SYNJ2, GGPS1, PGBD1, PLEKHM1P1, VPS33B, TPM4, TGM2, GCH1, DNM2, RAD51C, AL358613.2, PIGQ, POLR3GL, ZCCHC9, ZNF615, LRRC8D,
PIEZO2, GREB1, BLOC1S6, TSGA10, CNNM4, IRF2BPL, ENSG00000283590, CLASP2, FAM151B, MIR6771, POLR1HASP, MCAT, ENSG00000258311, FAM86JP, SLC1A5, SALL4, SLC25A17, GPX4, HYAL1, GFAP, GTF3C5, METAP1, PUM1, ENSG00000264920, NSUN5,
ACADSB, HERPUD2, CENPT, IPO7, MRTFB, H2AC15, TNK2, RNF216, PROX1, CDRT15P3, SLC38A2-AS1, FTO, HNF4A-AS1, ATG10, POLE4, TLE1, ENSG00000259867, DNM1, ZNF232-AS1, STK38L, AC116036.2, NUCLEOLIN, PDF, HJV, ENSG00000227482,
RNFT1, FAM86EP, MBTPS1, OMA1, ENSG00000280607, ENSG00000239899, ABCC9, ASAP1, HAX1, ENSG00000272657, ARAP1, ENSG00000263063, BTAF1, AHCTF1, ODAD1, ENSG00000214826, CALM2, ARPC3, NDUFA6-DT, HEXA-AS1, PJVK, ACP2, PPM1K-DT, ENSG00000259467, THOC6,
GREM2, SLC35D1, TGFBR3, MFAP1, LSM12, THADA, BPHL, GPR199P, CENPH, LOC105376292, SCAI, N4BP1, MED13, RPS11, PITRM1, GPR162, ENSG00000140650, ARB2A, MAPK11, SLC25A1, KATNA1, RNF123, SF3B4, SH3GL1, CCDC40,
SEPTIN7P2, PARK7, UBE4A, VDAC2, DUSP5, SCFD1, MTERF3, ZNF345, FMC1, NUCKS1, PDLIM3, LOC105372480, LARGE2, RPL35, SMARCB1, PHAX, SWT1, FUZ, SLF2, MARCHF4, ENSG00000261423, MCMBP, MYOM1, NEK10, ATP2C1,
ENSG00000282682, FTCD, CFAP53, CTDP1-DT, RAB3A, VEZT, BRD8, CPEB2-DT, DYNLT2, ATP2B1, LTA4H, MDM2, ATL2, INO80B, SOWAHC, AC008686.1, RPA3, GNB1L, TMEM44, SLU7, APOB, ENSG00000268061, HSD11B1L, MARCHF8, LPCAT4,
CAB39L, C11orf71, GLRA1, FMC1-LUC7L2, BARD1, SGO2, HDAC7, KPNA3, AP000350.5, NAF1, FKBP1A, ENSG00000198948, CCDC71, BIRC2, ENSG00000224680, AP3B2, EGLN3, AL138762.1, ERLEC1, GPS2, LMNB2, GRK5, TCERG1, DUSP18, YWHAZ,
IFT54, SPOP, ENSG00000255921, CASZ1, ENSG00000206828, BCL3, C8G, DLC1, MOSPD3, KATNBL1, KDM2B, LSAMP, DDX55, CFAP298-TCP10L, WIZ, TGFBR2, ENSG00000272502, LOC100996660, ENSG00000272172, FOXN2, SCUBE1, PPM1N, FKBP7, GLTPD2, RUSF1,
ZBTB41, MSI2, NDUFA12, KRT18, PTGDS, ENSG00000233246, NPPB, CIDECP1, LINC00467, ENSG00000255508, RAMP1, CBX1, RPL26L1-AS1, SRSF3, EIF3E, METTL16, SSBP1, GRIFIN, AC104123.1, POLI, TP53I3, RELA, SNTB2, GLYCTK, VWA8,
SP5, BCL6, BICRAL, SLC25A30, TRIM62, ISG15, GNAL, TNS2, SMAD3, FEM1C, XRN1, PTCD2, ZNF106, ENSG00000268870, SBDS, RNU7-160P, CABP1, RWDD1, ANKRD2, MICB, SIRPA, BRD2, PAH, RABGGTA, DNTTIP1,
RMDN3, RADIL, AC006483.2, ARMC1, Y_RNA, ENSG00000263293, RANBP9, ILF3, ZNF45, CORO1C, CSTF3, FAM227B, ENSG00000272822, MRAS, BCL6B, LPGAT1, AP003119.3, MKRN3, ERBIN, PRPF40B, AC090527.3, LRIG2-DT, METTL25, TFF3, SCRN2,
NPM1, ENSG00000235084, POMGNT2, ZER1, AL590714.1, ENSG00000280151, MXD1, HARS1, CYP2J2, MIR22HG, ENSG00000224786, GFM1, MTR, ATM, PRUNE1, CROCCP3, MANCR, PDE4D-AS1, RC3H1, AP001160.3, STOML1, ZMIZ1-AS1, SLC25A5-AS1, ATF1, C3orf52,
PSAP, SNRPE, CDK2AP2, DUS1L, KBTBD6, NELFB, CNKSR3, PRKCG, ENSG00000223478, MAPK8IP1, TKT, ZNF8-ERVK3-1, POLR1C, TPCN1, MDP1, PPM1G, TMEM234, NUP214, MFSD2A, KCNJ10, FNTA, DNAJC16, SLC39A3, AL162595.2, AC013394.1,
RHOF, TMEM220-AS1, GINS3, SLC25A36, CFAP99, CFAP410, ENSG00000273269, ENSG00000275674, ICAM5, CALB2, EPB41L2, KAT2A, SORBS3, SETDB2, MVB12B, PIP5KL1, PRAME-AS, RBPMS, CSAD, JOSD2, SLC9A7, RABL2B, AP4M1, FKBP5, MPLKIP,
DCTD, CRACD, TOMM6, B3GNT2, MCM4, ZNF574, BCAS1, DYNLL2-DT, BANK1, SIPA1L3, ENSG00000267750, SETD3, SLC25A39, RFXAP, CCL16, PHYHIPL, SYPL1, KCTD5, SKIC8, AC010761.6, DZIP1, LYNX1, BHLHE40-AS1, UBA52, H4C12,
HTT, NAXD, COQ10A, RNU5B-1, BDKRB2, MYCBPAP, TPK1, BMS1, RCC1, NQO1-AS1, C4BPB, TXNL4B, MND1, TTPAL, ENSG00000263219, CEACAM16-AS1, RBM19, CYB5R4, AL353708.3, TMEM14A, FCHSD1, ZSCAN30, HMSD, KMT5A, TAP1,
MPV17L, RAD9B, ATF6, KIF1C, BAZ1B, ZXDC, COX6C, MIR5696, CCDC127, RPL17, TTC12, MIB1, VEZF1, GDI2, SPOCK1, SRPK2, CDC42SE1, WDR43, GNA12, SYNGR2, RNVU1-6, ELL3, PHF20, SEPTIN7P13, HIKESHI,
POTEF, TMEM64, ENSG00000271040, ENSG00000224093, ANTKMT, ZNF529, RNVU1-28, APH1A, E2F3, IGSF9, USP47, OIP5-AS1, PRMT1, ADARB1, ENSG00000171570, LIG4, ENSG00000232788, RHOBTB2-AS1, SGTA, ENSG00000269968, GSTA4, AC008764.6, ANXA11, RNU5A-8P, LRRC40,
PIMREG, MED16, IARS2, ENSG00000258674, BLTP2, FBXO48, EPN1, EEF2, ENSG00000203441, RAF1, RNU1-38P, SACM1L, DNLZ, SCAANT1, STMP1, CDNF, KCTD2, TXNRD1, SNORA50C, PABPC1, ACAA2, HSF4, AC073283.2, PJA2, ARID4B,
ENSG00000244649, OAF, ENSG00000218617, ANAPC7, CRIP2, ENSG00000259349, TRAPPC8, ARSB, METTL17, UBE2E1, ENSG00000278400, ENSG00000272663, TMEM106A, CIMIP2C, NTSR2, RALGPS1, DLL1, FAM168A, LSM14A, CERT1, AJM1, GLIS3, SPAST, ENSG00000277782, CDC27,
METTL4, AC020931.1, ZNF540, MKS1, TRAPPC12, SFPQ, ENSG00000233780, ALG1, SNHG29, AC051619.8, GSX2, SLC1A4, PARAIL, WDR62, MIR3613, AC097532.2, RPL7A, NECTIN1, ZKSCAN8, ECI2-DT, SLC68A1, FKBP15, MRPL58, GLIS2, DPY30,
MORC3, IL12A, SCAND1, ONECUT2, COMMD8, MAD2L1BP, CDC6, DDX11, STYK1, RNF111, CRIM1-DT, LOC102723324, BICD1P1, ZDHHC12, IL6R, ENSG00000272556, NAT9, LINC02168, LETM1, AL136131.3, SNORA26, SLC7A2, PGAM5, TRIAP1, ZBTB33,
ENSG00000124593, ENSG00000267084, PRSS27, ENSG00000255835, ENSG00000267140, SORBS1, CNTROB, STRN4, RCOR2, CPE, FAM120B, TM4SF5, FRMD3-AS1, ITIH1, STAT4, NOS3, MSANTD3, AC025766.1, UPF1, ENSG00000228485, PSMA5, GMDS-DT, ENSG00000283023, DNAH2, AHR,
TMEM150B, AFG3L2, SH2D6, MLF2, ATP6AP1-DT, NDUFS8, SSH2, AL139384.2, TMPO, AFF4, SERPINB1, AL663074.1, TBC1D14, PDCD5, COA5, RBSN, TMEM91, TMBIM6, LATS2, LINC02709, MIR3936HG, B3GNT4, ENSG00000250299, WDR75, FMO5,
TMTC4, TCAF1, BYSL, AC008434.1, AAK1, USP32, PRMT6, CLIC3, CARHSP1, ATP6V1B2, NEK4, MAP3K11, IRF3, MIER1, ALDH1A2, CD86, NUP210, TNRC6C, PEX14, VRK3, LINC02454, SLC35A4, PAFAH1B2, RIPK1, SLC60A2,
AC125603.1, PSMG4, EIF4ENIF1, MT1G, NUF2, AC012676.3, TXNL1, FAM13B, FRY, PON2, AHDC1, ENSG00000248587, ADAM11, AC079305.3, AL445490.1, SPATA20, ID1, MED13L, SNRPB, CHRNB2, VTA1, CPSF7, BUB1B, ZNF445, RNU6-1309P,
CROCCP2, UBC, TRIB1, ZBTB20, CHMP4C, TRIR, TERF1, GTF2F1, ETAA1, NFKBIA, RBP1, BMP4, HSPA9, ZNF3, SNRPA1-DT, ACTR3C, MPND, SRARP, FAN1, D2HGDH, LINC02739, TZMP1, SAFB2, EXOSC3, TTC33,
HIVEP1, KNOP1, TBC1D13, ENSG00000224916, ENSG00000277112, TRIM50, WWC1, PTK7, DCTN1, C1GALT1C1L, RANBP1, DDB1, NEMP1, GLIS2-AS1, DGAT2, ZBTB45, POLR2I, LUC7L, PYCR1, ZFP1, ERRFI1, ARHGEF17, DLL3, DIP2A, FRG1CP,
SEPTIN10, RFNG, CNOT11, RFWD3, PSCA, FRMD3, SOX5, HK2-DT, METTL2B, RAB42, PXMP2, ICE2, LINC01607, ARHGEF16, DUS4L, LINC02118, ENSG00000270504, AMDHD1, SPPL3, CCNJL, ATP11C, RHEB, STX5-DT, UROS, USP10,
LACC1, MTX2, FIRRM, SERPINF2, EDEM1, LOC101927609, ENSG00000273154, LINC00114, PABPC5, BAD, MAP3K14, ENSG00000267036, EP400P1, VTI1A, AC096920.1, FDX1, ANAPC10, EXOC7, ELF2, RPL31, TTC27, LAMTOR2, RLIG1, TMEM170A, NAGLU,
HSD17B1-AS1, CMTM8, ENSG00000214900, SLC5A9, PCNX1, AC009309.1, ZNF652, C12orf76, PLXNA2, PPM1H, SP140L, BAK1, ENSG00000276302, CD101-AS1, OTOP2, MIMS1, ENSG00000278077, LHFPL5, RTTN, KDM5D, ZNF251, KLRG1, MAML2, RASAL2-AS1, FMNL2,
IRF2BP1, LINC01128, FBXO17, ZNF420, ENSG00000164053, EIF5B, ASF1B, NOC4L, SMARCA2, ZNF581, TPD52L2, AC090607.5, ARMC9, NAT10, HERC2P2, WDR89, CAMSAP2, ENSG00000229498, CHMP1B, MAGEF1, GHRHR, SIDT2, TMEM218, PDGFD, ARPC5L,
SH3TC1, ENSG00000282206, EEF1D, ZNF775, ENSG00000164616, ABAT, ENSG00000267634, SF3B3, ENSG00000267477, WARS1, ACSS1, ANKRD1, IER3IP1, PTGES3L, HERC3, PFDN1, ADPRHL1, SESN1, BAIAP2, CDKL4, HCFC2, SLC35F2, NBPF9, LOC105378933, POU6F2-AS1,
DAP3, RBM17, ZNF274, ZNF28, CEBPB-AS1, CFAP74, MISP3, CFB, ABRAXAS2, RN7SL832P, BRIX1, ENSG00000259826, USP22, TMEM203, DHX16, SLC5A3, ENSG00000260572, ENSG00000248161, BROX, COPA, SF3B1, MED12L, PIKFYVE, IFRD1, ANXA4,
EDRF1, SVIL-AS1, ATF7, ENSG00000262728, HDAC2, GRM1, ATP6V1G2-DDX39B, AC009961.1, SLC25A35, TOB1, SNHG16, MCM8, CYP4F11, NFKB1, GABBR2, KANSL1L, LINC01547, CALM1, SLX9, SLC4A11, ENSG00000266929, MGST3, EXD1, RASSF7, FAM187A,
MT1M, ENSG00000216331, GOPC, SIKE1, TIMM22, TTC14-DT, ENSG00000272888, HIP1, RPS23, GEMIN7, TYSND1, TANGO6, TRAM1, RGS2, GPR6, AC108134.2, ENSG00000238221, DHRS2, CDAN1, B4GAT1, KCTD19, AP2S1, SBNO1, HMGB3P22, HCG25,
PTGES2, DNAJC24, WDR6, COPS9, SAFB, AKAP8L, PROX1-AS1, ENSG00000268784, PSTPIP1, SNAPC4, RPS21-DT, STK4-DT, ENSG00000282855, NKAIN1, ENSG00000256646, AC005280.1, AP1M1, B4GALT3, WAPL-DT, DPF1, CERS6, SSTR5-AS1, HTT-AS, FAM149B1, CYBA,
TTTY14, MRPL20, INSL6, TOB2, MIR3142HG, MARK4, SRPK1, PPP1R12B, NSMCE1, TMPO-AS1, CASD1, NFIA, ZNF713, TMEM120A, ZBED4, RABEP2, TDRKH-AS1, RNA5SP456, ENSG00000226200, NDST1, DTX4, FAM193A, CAPG, ENSG00000282870, IDH3B,
LSS, PDZK1, ECE2, TMEM258, NSD3, SPACA5, DCBLD1, TPGS1, ZNF778-DT, KLF11, LCK, NOL4L, USP15, DOHH, TTC4, TRIP4, C1QTNF12, ADGRA2, TOP3A, ITPK1, ZFPL1, TMEM25, MIR4664, MIR4531, CASP9,
TAF1C, GRAMD2B, PDE4DIPP6, PGK1, ENSG00000254860, AC005696.1, AKR1C1, PRDX5, BOLA1, LRRC47, GLUD1P3, N4BP2, SSNA1, EIF3K, CSF3R, FBXO24, AP3S2, STIM1, TXNDC11, TRIM13, RGPD8, PUS7L, GNL1, ENSG00000229167, AHI1,
AL136141.1, TMEM147, PSD3, PREX1, UVSSA, KIF9, AC027601.3, RPL27, VAMP3, ALDH18A1, ENSG00000275198, ZNF217, PROZ, UBE2D2, TEX19, RCE1, ECH1, CHCHD7, ENSG00000250519, ISCU, ENSG00000225914, KANSL1-AS1, INTS5, HPCAL1, SMIM1,
NET1, SOX9-AS1, UGDH-AS1, PITX1, SMYD5, RLF, ADGRA3, RUSC1-AS1, AC242426.2, GLUD1P2, ALG1L9P, DGKQ, C6orf62, DSTN, NCR3LG1, TLNRD1, KIF20B, FAM222B, SGSM3, TRPC7, OSGIN2, ARRB1, SERBP1, SNAPC5, TOE1,
USP13, SLC9A6, HAAO, UBE3B, ARHGEF39, NFYA, LRRC57, AL512625.2, PDK4, NPHS1, LINC02275, RPL36A-HNRNPH2, GHDC, TTC9C, LRSAM1, YARS1, SLC17A9, LINC02418, IPO13, SCO1, ZDHHC8BP, SPAG8, NABP2, SPATA17, DNAAF4-CCPG1

Factor: KDM3A (lysine demethylase 3A)
